Organism: Caenorhabditis elegans
Source: WormEnrichr library GO Biological Process AutoRIF
Set type: genes linked to the term through PubMed papers that mention both

Genes (9):
ced-3 ced-4 egl-44 egl-46 lin-14 lin-32 mec-3 sem-4 unc-86

Gene list: negative regulation of neuron death (GO:1901215)
